Organism: Homo sapiens
Source: Enrichr library Rare Diseases AutoRIF ARCHS4 Predictions
Set type: genes associated with a disease
Resource: https://amp.pharm.mssm.edu/geneshot/

Genes (200):
ABCC1 ABCD1 ACIN1 ADAR ADORA2A AKT1 AMPD3 ANAPC2 ANKRD52 AP1B1 AP5Z1 APH1A ARAP1 ARHGAP31 ARHGEF11 ARHGEF2 ATXN2L ATXN7L3 B4GALT5 BAG6 BCL3 BLTP2 CAPZB CARM1 CCAR2
CCDC71 CCR5 CEBPB CHERP CHMP4B CHPF2 CHST11 CIC CLASRP CLCN7 CMTR1 CNOT3 CPSF7 CSNK1G2 CTDSP2 CTSZ DCAF15 DENND4B DENND5A DHX38 DNM2 DOT1L EHBP1L1 EHD1 ELF4
ELL EMILIN2 EML3 ERF FBRS FLII FLNA FOSL2 FURIN GAA GAK GANAB GATAD2A GNAI2 GNB2 GPR84 GRAMD1A GRINA GRN HCFC1 HELZ2 HIRA HNRNPL HNRNPUL1 HTT
ICAM1 IGF2R INPPL1 INTS1 ISY1-RAB43 KDM2A KDM5C KHSRP KLF13 KLF16 KMT2B LAMP1 LILRB2 LMNB1 MAFG MAN2B1 MAPKAPK2 METRNL MGAT1 MINK1 MMP14 MMP19 MOGS MSN MYH9
MYO9B NCOR2 NFKB1 NFKB2 NFKBIE NINJ1 NOP9 NUCB1 OGFR PACSIN2 PBX2 PCNX3 PFKFB3 PHRF1 PIK3R5 PIM3 PLAUR PLEKHM2 PLEKHO2 PLXND1 PNPLA6 POLR2A POM121 PPP1R12C PPP1R18
PPP1R9B PPP6R1 PRPF8 PRRC2A PSAP PTBP1 PTPN1 RAB35 RAB5C RAPGEF1 RELB REXO1 RNF19B RPTOR SART1 SBF1 SBNO2 SCAF1 SDF4 SEC16A SEC61A1 SEPTIN9 SF1 SIGLEC1 SIRPA
SLC15A3 SLC4A2 SMG5 SPHK1 SRC SRCAP SRRM2 STK40 STRN4 SUPT6H SZRD1 TAOK2 TATDN2 TBC1D2B TCIRG1 TFE3 TGFB1 TICAM1 TLN1 TMEM127 TMEM259 TNFAIP2 TNFRSF1B TNIP1 TOM1
TRAF1 TRAPPC10 TRIM25 TRRAP TTYH3 TYK2 U2AF2 UBR4 UBTF UNC93B1 UPF1 USF2 USP12 USP19 VASP WDR1 WDR81 XAB2 ZC3H12A ZC3H7B ZDHHC5 ZNF592 ZNF710 ZNF865 ZYX

Gene set: Epithelioid sarcoma
